Organism: Drosophila melanogaster
Source: Alliance of Genome Resources curated wild-type expression

Genes expressed here (2):
- Ir7a (Ionotropic receptor 7a): (adult stage, in situ reporter) PMID:30726729
- Lk (Leucokinin): (adult stage, immunohistochemistry) PMID:19941006; (adult stage, in situ reporter) PMID:19941006

Further genes annotated to more specific terms (27):
Gr2a lncRNA:sphinx ChAT Gr93d Eaat2 Obp56e Ir25a Gr28b Gr64d Gr43a Gr28a pros Gr22e Poxn Tmc Desi Obp56b Ir11a Gr22b Gr57a Obp19d Gr23a Gr32a Obp19c Gr64f
RtGEF Gr66a

Structure: adult pharynx
Anterior-most portion of the adult foregut, extending from the opening of the labrum to the esophagus. The posterior of the pharynx is the cibarium. The anterior portion is the labral channel, the posterior wall of which is the epipharynx and the anterior wall of which is the hypopharynx. The salivary duct connects to the pharynx just anterior to the cibarium.
Identifier: FBbt:00003128
Parent terms: is a pharynx; part of adult foregut; part of proboscis
Child terms with annotated genes: adult hypopharynx (18); adult cibarium (18)
